Set: MFNG
Species: Homo sapiens
Database: Harmonizome dataset Pathway Commons Protein-Protein Interactions
Description: MFNG O-fucosylpeptide 3-beta-N-acetylglucosaminyltransferase. This gene is a member of the fringe gene family which also includes radical and lunatic fringe genes. They all encode evolutionarily conserved secreted proteins that act in the Notch receptor pathway to demarcate boundaries during embryonic development. While their genomic structure is distinct from other glycosyltransferases, fringe proteins have a fucose-specific beta-1,3-N-acetylglucosaminyltransferase activity that leads to elongation of O-linked fucose residues on Notch, which alters Notch signaling. [provided by RefSeq, Oct 2009] (NCBI Entrez Gene Database, 4242)
Link: http://www.ncbi.nlm.nih.gov/gene/4242
Set type: interacting protein
Association: protein-protein associations from low-throughput or high-throughput protein-protein interaction data
Measurement: association by data aggregation

Genes (12):
- NOTCH4 (notch receptor 4)
- NOTCH1 (notch receptor 1)
- DLL4 (delta like canonical Notch ligand 4)
- JAG2 (jagged canonical Notch ligand 2)
- NOTCH3 (notch receptor 3)
- MYC (MYC proto-oncogene, bHLH transcription factor)
- DLL1 (delta like canonical Notch ligand 1)
- DLL3 (delta like canonical Notch ligand 3)
- DLK1 (delta like non-canonical Notch ligand 1)
- JAG1 (jagged canonical Notch ligand 1)
- MAX (MYC associated transcriptional regulator X)
- NOTCH2 (notch receptor 2)
